# HIF1A (hypoxia inducible factor 1 subunit alpha)

Organism: Homo sapiens
Source: ChEA3 tissue library, prostate
Content: genes co-expressed with the factor in samples of this tissue

Co-expressed genes (299):
MSN VEZF1 SPIRE1 ETV4 TM4SF1 AKAP12 SOX21 TNFRSF11A YES1 CYRIB TBC1D23 MGAT5 CAPN2 SPAG9 PFN2 TRMT6 XRN2 PPP4R1 PLAT ZNF281 B3GALNT1 NIPA1 RIPK2 PLOD2 ERO1A
MAGEB17 FPR3 ASAP1 CDCP1 GRPR TPPP3 CHST2 SPRY4 GABPA METTL4 MAP4K4 SNAPC1 MMD BNIP3P4 CEP170 DLG2 SLC15A4 BZW1 TMEM45B LMO7 KIAA1549L DAPL1 IGF2BP2 UBASH3B CHRAC1
STK17A PLSCR1 LPAR1 KISS1R CORO1C PARD3 NIN CLINT1 NOX1 TAF2 C1GALT1 RNMT ZC3H12C CRYBA4 ASAP2 PRYP3 MAP3K7 DYNLT3 PATL1 RBMY2AP RP1-127L4.10 KRT19 RP13-347D8.1 SLC25A43 XKRX
B4GALT5 NMD3 MALL MAP4K5 ADAM9 FUT8 NCEH1 PDP1 USP12 SMURF2 OFD1P10Y SERPINB7 DCBLD2 ITGB1 OFD1P9Y IFIT5 KLF10 MED14 TRBV29OR9-2 SLCO1C1 SNX6 TFPI2 PRY2 ACSL4 ARHGAP42
FBN2 AC007322.7 NRIP1 VSTM5 CDY14P CDY23P MYOF ELOCP11 ELOCP16 SLC36A4 SPRED2 MET USP9YP19 RPS6KB1 RP11-665E10.5 CTNNAL1 NRBF2 PYGL SLC16A3 LURAP1L BMAL2 USP9YP11 FOSL1 ACTR2 CDC27
FOXN2 KLK14 SRPK1 CA12 CSNK2A1 CD274 NR2C1 GALNT2 ITCH CD44 FOXA2 TWSG1 ZXDB INSIG2 ARSJ LAPTM4B KTN1 OFD1P12Y XKRYP4 XKRYP5 HTATIP2 PRNP SYT9 IQCJ UGDH
OAS3 SEPTIN10 SAMD8 KLHL5 TM2D2 TASOR MYO1B GNA13 MSANTD3 LIPG SERTAD2 LSM1 AFAP1 MAP9 PALM2AKAP2 RPL39P40 PANX1 RIN2 OR7E89P AP3M1 PTK2 CHMP1B LAS1L MNAT1 FGD6
OSGIN2 ITGA3 PHLDA1 PLPBP H2AC9P PTPN12 WWTR1 AC009947.2 ELOCP15 ELOCP8 MAP4K3 MAX VAPA SYT16 EXOC2 IFI27 AP1S2 OSER1 MOB1A TLK2 DMKN SAR1A BACH1 APP MYL12B
RTN4 NAA30 CXADR TMEM123 PHKA1 S100A10 ZFR ZBTB2 CCDC43 PPARG CAMSAP2 ECD NEFL PIK3CA RAD18 DNTTIP1 CDY12P CDY13P LSM12P1 TXNRD1 ELK3 GOLGA5 HRH1 EIF5 OSBPL3
BZW1P2 SERPINB8 TES BMI1 FN1 EPHA2 UGCG LSM12 WASF1 TEAD1 FRMD6 PUM3 MIMS1 CTD-2521M24.13 PSMD4P1 UBE2Z GRN YWHAZ TMEM156 SIPA1L1 CLMP MYL12A LYPD6 TSPY12P UXS1
EXT1 RBM27 BNIP3P3 VIRMA EHD4 MYO1E CAB39 C18ORF21 PPP2R5E SPATS2L SH3TC2 ABHD3 DCAF13 P4HA1 WWC2 ZNF185 FRMD5 WFDC13 BFAR WDR43 VDAC2 SS18 SLC5A12 PDE3A DUSP6
RP1-261G23.4 EFR3A AGFG1 MED20 MB21D2 SNX10 FERMT1 PRKCI DUSP4 PPP4R4 MRPS10 PSEN1 PTPN2 GPR39 SPAG1 CCNYL1 EZR FRMD3 RHEB SOCS6 PLS3 RAB22A SNX16 DPF3
